Organism: Homo sapiens
Source: Comparative Toxicogenomics Database

Marker or mechanism genes (39):
- RIMS2 (regulating synaptic membrane exocytosis 2): PMID 22941189
- CDYL (chromodomain Y like): PMID 22941189
- CNTNAP2 (contactin associated protein 2): PMID 22941189
- TP53 (tumor protein p53): PMID 22941188, 22941189
- FGFR1 (fibroblast growth factor receptor 1): PMID 22941188
- SLIT2 (slit guidance ligand 2): PMID 22941188
- COL4A2 (collagen type IV alpha 2 chain): PMID 22941189
- ASCL1 (achaete-scute family bHLH transcription factor 1): PMID 26253517
- SATB2 (SATB homeobox 2): PMID 22941189
- AVP (arginine vasopressin): PMID 2832203
- EP300 (EP300 lysine acetyltransferase): PMID 22941188
- EGFR (epidermal growth factor receptor): PMID 20837450
- LYRM9 (LYR motif containing 9): PMID 22941189
- KIF21A (kinesin family member 21A): PMID 22941189
- RB1 (RB transcriptional corepressor 1): PMID 22941188, 22941189
- ZDBF2 (zinc finger DBF-type containing 2): PMID 22941189
- PLSCR4 (phospholipid scramblase 4): PMID 22941189
- GRIK3 (glutamate ionotropic receptor kainate type subunit 3): PMID 22941189
- COL22A1 (collagen type XXII alpha 1 chain): PMID 22941189
- PTEN (phosphatase and tensin homolog): PMID 22941188
- CKB (creatine kinase B): PMID 2828370
- NDRG1 (N-myc downstream regulated 1): PMID 15341671
- BCLAF1 (BCL2 associated transcription factor 1): PMID 22941189
- SOX2 (SRY-box transcription factor 2): PMID 22941189
- ADCY1 (adenylate cyclase 1): PMID 22941189
- ID2 (inhibitor of DNA binding 2): PMID 23582323
- RUNX1T1 (RUNX1 partner transcriptional co-repressor 1): PMID 22941189
- KHSRP (KH-type splicing regulatory protein): PMID 22941189
- KMT2A (lysine methyltransferase 2A): PMID 22941188
- GRM8 (glutamate metabotropic receptor 8): PMID 22941189
- CREBBP (CREB binding lysine acetyltransferase): PMID 22941188
- SMARCA4 (SWI/SNF related BAF chromatin remodeling complex subunit ATPase 4): PMID 26343384
- RASSF8 (Ras association domain family member 8): PMID 22941189
- KIT (KIT proto-oncogene, receptor tyrosine kinase): PMID 15499612
- EPHA7 (EPH receptor A7): PMID 22941188
- INSM1 (INSM transcriptional repressor 1): PMID 23582323
- DIP2C (DIP2 acetate--CoA ligase C (putative)): PMID 22941189
- ELAVL2 (ELAV like RNA binding protein 2): PMID 22941189
- TMEM132D (transmembrane protein 132D): PMID 22941189

Therapeutic target genes (2):
- CSF3 (colony stimulating factor 3): PMID 9093707
- MYCL (MYCL proto-oncogene, bHLH transcription factor): PMID 22941189

Disease: Small Cell Lung Carcinoma
Identifier: MESH:D055752
